# Psychosis

Organism: Homo sapiens
Source: Enrichr library GeDiPNet 2023
Set type: genes associated with a disease
Resource: http://gedipnet.bicnirrh.res.in/

Genes (242):
HPGDS RELN NDEL1 GNA12 SLC12A6 VCP FCGR2B APOBEC3C RIN2 AMPD3 TAOK2 KCNH6 SHANK3 ATP13A2 ALDH5A1 NTRK1 SLC24A3 NDE1 C9orf72 USP8 MAOA MT-TF LINC01602 CLDN11 PLAA
FCGR2A C1QA NR3C1 MT-ND6 MT-CO2 TCF4 FKBP5 TTLL6 AIP CSF2RB MT-CO1 PCDH19 NPY1R PRNP ATXN7 MT-TL1 SAT1 PGPEP1 DNASE1 ADAM19 EDN1 GNB1L PBRM1 SELENBP1 SLC25A13
GADD45B TGFB1 CDH23 ISG15 MT-ND4 PICK1 GSTA1 MPO SP1 MT-CO3 HLA-B ZFYVE26 LMBRD1 NPAS3 CBS LEP ALAD KCNH2 CYP2B6 AVP CACNA1C PAK5 CD34 ADARB1 ARHGAP26
EPM2A CPVL HTR1B IFI44L SLC39A3 GCH1 PGBD1 C1R NDP FGFR2 PAWR ANK3 HTR2A VRK2 CALR PDGFB DGCR8 HLA-A TET1 IRAK1 IL2 SNAP25 CDH17 SAA2 PLA2G6
TPH2 CLN3 BDNF SPP1 SP8 PTPRC ADH1B FREM3 SLC12A2 LMOD2 TDO2 ACADS INS SEPTIN2 SOBP GRIN1 PANK2 MECP2 TBX1 DIPK1A ME2 LRP8 SLC6A9 OLIG2 TWNK
MT-TH MED12 CHMP2B PAK3 PSEN1 TREX1 GLUL NALCN TAC1 MAPT HMBS WWC1 APOBEC3A MEF2A OPRM1 ITM2B DRD5 HTR5A VPS13A PHF8 SLC6A19 TMEM106B GSTP1 GCLC PDGFRB
CRHR1 NPAS1 PRDM8 MT-ND5 GRIK4 CAT CTLA4 GRIK3 NPC2 MT-TS2 CACNA1A GAD1 NHLRC1 CPLX1 HLA-E SH2B1 GAL ST3GAL1 TTC19 KCNMB2 CNTNAP2 TYR RPS6KA3 FTL MT-TQ
PPP3CC SLC20A2 PVALB MT-TS1 ST6GALNAC1 NAGS XDH SHANK1 GALR2 ALDH18A1 PTPN22 BPI ABCB1 MAD1L1 BCL9 MT-ND1 MT-TW SPART CCKAR ZSCAN31 PDE11A NPC1 PCNT HFE TRIM9
TRPM2 NALCN-AS1 SOD2 PRKCA FEZ1 RBM12 PDE10A ABCD1 GNAS GALR3 GALR1 PRKAR1A SPTLC1 GAD2 COL21A1 GSS TREM2 DLX1 PPOX SAA2-SAA4 DCAF17 UPF3B LINC00243 PAH GRN
TMEM182 CHN2 NR4A1 HDAC2 SLC6A4 NCKAP5 TENM4 PIK3C2A SQSTM1 CLN8 WFS1 CPLX2 NQO2 GPR52 IFI6 STAT4 ZDHHC9
